CST3-related cerebral amyloid angiopathy
Homo sapiens, Rat Genome Database disease ontology annotations

A cerebral amyloid angiopathy that has material basis in an autosomal dominant mutation of the CST3 gene on chromosome 20p11.21.

Identifier: DOID:0070027
Synonyms: amyloidosis VI; Autosomal Dominant Cerebrovascular Amyloidosis; Cerebral Amyloid Angiopathy, Familial; Cerebral Amyloid Angiopathy, Genetic; cerebroarterial amyloidosis, Icelandic type; Dutch Type Hereditary Cerebral Amyloid Angiopathy
Parent terms: is a autosomal dominant disease; is a brain small vessel disease; is a Familial Amyloidosis; is a Metabolic Brain Diseases, Inborn; is a cerebral amyloid angiopathy
Child terms with annotated genes: ITM2B-related cerebral amyloid angiopathy 1 (1)
Evidence codes: EXP inferred from experiment; IAGP association of genotype and phenotype

Genes annotated directly (2):
- APP (amyloid beta precursor protein): IAGP from ClinVar PMID:25604855
- CST3 (cystatin C): EXP from CTD PMID:18566660; IAGP from ClinVar; IAGP from OMIM; 1 more

Further genes annotated to more specific terms (1):
- ITM2B (integral membrane protein 2B)
